Organism: Mus musculus
Source: Alliance of Genome Resources disease annotations
Evidence codes: IEA electronic annotation

Associated genes (2):
- Ccr5 (C-C motif chemokine receptor 5): implicated via orthology, IEA based on CCR5 (Hsa)
- Cdkn1b (cyclin dependent kinase inhibitor 1B): marker via orthology, IEA based on CDKN1B (Hsa)

Further genes annotated to more specific terms (1):
Cftr

Disease: fallopian tube disease
A female reproductive system disease that is located in the fallopian tube.
Identifier: DOID:1962
Synonyms: fallopian tube diseases; tubal obstruction; tubal obstructions
Parent terms: is a female reproductive system disease; is a Adnexal Diseases
Child terms with annotated genes: salpingitis (1)
